TMEM134
Homo sapiens, miEAA, miRTarBase mature

microRNAs (46):
hsa-miR-302d-3p, hsa-miR-7-5p, hsa-miR-302a-3p, hsa-miR-186-3p, hsa-miR-4731-5p, hsa-miR-4512, hsa-miR-512-3p, hsa-miR-93-5p, hsa-miR-20a-5p, hsa-miR-6781-3p, hsa-miR-6506-5p, hsa-miR-302c-3p, hsa-miR-520h, hsa-miR-6511b-5p, hsa-miR-1178-3p, hsa-miR-3157-5p, hsa-miR-2682-3p, hsa-miR-6858-3p, hsa-miR-150-5p, hsa-miR-6807-5p, hsa-miR-92a-1-5p, hsa-miR-20b-5p, hsa-miR-6819-3p, hsa-miR-6877-3p, hsa-miR-512-5p,
hsa-miR-17-5p, hsa-miR-373-3p, hsa-miR-3918, hsa-miR-519d-3p, hsa-miR-372-3p, hsa-miR-520d-3p, hsa-miR-520c-3p, hsa-miR-4691-3p, hsa-miR-106a-5p, hsa-miR-302b-3p, hsa-miR-526b-3p, hsa-miR-520a-3p, hsa-miR-106b-5p, hsa-miR-302e, hsa-miR-520g-3p, hsa-miR-6811-5p, hsa-miR-3194-5p, hsa-miR-5589-5p, hsa-miR-520b-3p, hsa-miR-5089-5p, hsa-miR-520e-3p
